microRNA set: HOXC-AS5
Species: Homo sapiens
Database: miEAA, NPInter mature

microRNAs (1):
hsa-miR-383-5p
